Organism: Mus musculus
Source: miEAA, GO Annotations indirect mature

microRNAs (13):
mmu-miR-136-5p mmu-miR-17-5p mmu-miR-200b-3p mmu-miR-200c-3p mmu-miR-223-3p mmu-miR-26a-5p mmu-miR-34b-5p mmu-miR-362-5p mmu-miR-369-3p mmu-miR-374b-5p mmu-miR-429-3p mmu-miR-539-5p mmu-miR-9-5p

microRNA set: dendritic filopodium (GO:1902737)
